Organism: Drosophila melanogaster
Source: Gene Ontology annotations (part 1 of 2)
Aspect: cellular component
Evidence codes: EXP inferred from experiment; HDA high-throughput direct assay; IBA biological aspect of ancestor; IC inferred by curator; IDA direct assay; IEA electronic annotation; IMP mutant phenotype; ISM sequence model; ISS sequence or structural similarity; NAS non-traceable author statement; TAS traceable author statement

Genes annotated directly (656):
- 14-3-3epsilon: located in, HDA PMID:19317464
- 14-3-3zeta: located in, HDA PMID:19317464
- 18w: is active in, IBA | located in, IDA PMID:9321392; IEA; ISS PMID:7600965
- 5-HT2A: is active in, IBA | located in, IDA PMID:7777527; IEA; ISS PMID:7777527
- 5-HT2B: is active in, IBA | located in, IEA; ISS PMID:10908591
- Ac76E: is active in, IBA | located in, IEA; ISS
- Ace: is active in, IBA | located in, IDA PMID:3141264; IEA
- acs: located in, IDA PMID:22574197; IEA
- Act57B (Actin 57B): located in, HDA PMID:19317464
- Akap200 (A kinase anchor protein 200): located in, IDA PMID:10480937; IMP PMID:12223401; HDA PMID:19317464; IEA
- AkhR: is active in, IC PMID:12177421; IBA | located in, IEA
- Akt: located in, TAS; IEA
- alka: is active in, IDA PMID:36941450; IBA | located in, IEA
- alpha-Cat: located in, IDA PMID:18636970; HDA PMID:19317464; IDA PMID:22595515; HDA PMID:25294944; 3 more
- alpha-Spec: is active in, IBA | located in, IDA PMID:11076973; IDA PMID:19672952; IDA PMID:9348534
- alpha4GT1 (alpha1,4-galactosyltransferase 1): located in, EXP PMID:19252929; IEA
- alphaTub67C: located in, HDA PMID:19317464
- Ama (Amalgam): is active in, IBA | located in, IDA PMID:10970840; IDA PMID:3141062; IEA
- Amph: is active in, IBA | located in, IDA PMID:11748137
- amrt: located in, ISM PMID:34905536
- Amt: is active in, IDA PMID:34111404; IBA | located in, IEA
- amx (almondex): located in, ISM PMID:18331889; ISM PMID:27764101
- Ank: is active in, IBA | located in, IDA PMID:17060500; HDA PMID:19317464; IDA PMID:9348534
- Ank2 (Ankyrin 2): located in, HDA PMID:19317464
- Ankrd49: located in, EXP PMID:32750048; IEA
- AP-1-2beta: located in, IDA PMID:8006084
- AP-2alpha: located in, HDA PMID:19317464; IDA PMID:9118220; EXP PMID:9285813; IEA
- aph-1: located in, NAS PMID:12110170
- Apoltp: located in, IDA PMID:26121667
- Appl: located in, IDA PMID:2125311
- Arf6: is active in, IBA | located in, IDA PMID:18039970
- Argk1: located in, HDA PMID:19317464
- arm: located in, IDA (part of follicular epithelial cell; part of egg chamber; part of border follicle cell; part of egg chamber) PMID:18394891; IDA PMID:18636970; HDA PMID:25294944; IEA
- arr: located in, IDA PMID:16530179; IDA PMID:37798281; TAS; IEA
- Asap (ArfGAP with SH3 domain, ankyrin repeat and PH domain): colocalizes with, IDA PMID:27535433 | located in, IEA
- AstA-R1: is active in, IBA | located in, IDA PMID:11527383; IEA
- AstA-R2: is active in, IBA | located in, IDA PMID:11527383; IEA
- AstC-R1: is active in, IBA | located in, IC PMID:12167655; IC PMID:14555656; IEA
- AstC-R2: is active in, IBA | located in, IC PMID:12167655; IDA PMID:14555656; IEA
- Atet: is active in, IBA | located in, IDA PMID:26544939
- ATP6AP2: located in, EXP PMID:20579879; IDA PMID:20579883; IEA
- ATP7: is active in, IBA | located in, IDA PMID:16251357
- Atpalpha: is active in, IBA | located in, IDA PMID:14668392; HDA PMID:19317464; IDA PMID:23248276; IDA PMID:8110464; 1 more
- awd: located in, HDA PMID:19317464
- Axn: is active in, IBA | located in, IDA PMID:21245303
- B4: located in, HDA PMID:25294944
- babo: is active in, IBA | located in, HDA PMID:26896675
- Balat: is active in, IBA | located in, IDA PMID:28806173; IEA
- Bdbt (Bride of doubletime): located in, EXP PMID:32750048; IEA
- bdl: is active in, IBA | located in, IDA PMID:24174674; IEA
- beat-Ib: located in, ISM PMID:11714679
- beat-Ic: located in, ISM PMID:11714679
- beat-IIa (beaten path IIa): located in, ISM PMID:11714679
- bero (belly roll): is active in, IBA | located in, HDA PMID:26896675; EXP PMID:28961967; EXP PMID:37309249; IEA
- Best1: is active in, IBA | located in, IDA PMID:17968025; IDA PMID:18955594; IEA
- beta-Spec: is active in, IBA | located in, IDA PMID:11076973; IDA PMID:17060500; IDA PMID:17121810; IEA
- Bili: colocalizes with, IDA PMID:19572019
- bisc: is active in, IBA | located in, ISM PMID:34905536
- boi: is active in, IBA | located in, TAS
- boss: is active in, IBA | located in, IDA PMID:7680109; IEA
- bou: is active in, IBA | located in, IDA PMID:19502482; IEA
- Bsg: is active in, IBA | located in, HDA PMID:19317464; HDA PMID:25294944
- Btk: is active in, IBA | located in, IDA PMID:2108066
- btl: is active in, IBA | located in, IDA PMID:20422006; IEA
- bumpel: is active in, IBA; ISM PMID:34897385 | located in, IEA
- Ca-alpha1T: located in, IC PMID:26647714; IEA
- Cad74A: is active in, IBA | located in, NAS PMID:10908592; IEA
- Cad86C: is active in, IBA | located in, TAS PMID:10908592; IEA
- Cad87A: is active in, IBA | located in, TAS PMID:10908592; IEA
- Cad88C: is active in, IBA | located in, TAS PMID:10908592; IEA
- Cad89D: is active in, IBA | located in, TAS PMID:10908592; IEA
- Cad96Ca: is active in, IBA | located in, TAS PMID:10908592
- Cad96Cb: is active in, IBA | located in, TAS PMID:10908592; IEA
- Cad99C: is active in, IBA | located in, TAS PMID:10908592; NAS PMID:11162110; IEA
- CadN: located in, IDA (part of follicular epithelial cell; part of egg chamber) PMID:18394891; IDA PMID:21283588; IDA PMID:22595515; IEA; 1 more
- CadN2: located in, TAS PMID:10908592; IEA
- Cals: located in, TAS PMID:10908592
- Calx (Na/Ca-exchange protein): is active in, IBA | located in, EXP PMID:15694324; EXP PMID:8817385; EXP PMID:9294196; IEA
- Cam: colocalizes with, HDA PMID:25294944
- CarT: is active in, IBA | located in, TAS PMID:26653853; IEA
- CCAP-R (Crustacean cardioactive peptide receptor): is active in, NAS PMID:12177421; IBA | located in, IDA PMID:12646179; IEA
- CCHa1-R: is active in, IBA | located in, IDA PMID:14555656; IEA
- CCKLR-17D1: is active in, IBA | located in, IDA PMID:22885328; IEA
- CCT8: located in, HDA PMID:19317464
- CD98hc: located in, HDA PMID:19317464
- Cdc42 (Cell division cycle 42): is active in, IBA | located in, EXP PMID:12490550; HDA PMID:26896675; IEA
- Cerk: located in, IDA PMID:19892737
- CG1407: located in, IDA PMID:18719403
- CG15312: is active in, TAS PMID:41410003
- CG16700: is active in, TAS PMID:42067646
- CG3036: located in, IDA PMID:19317464; HDA PMID:25294944
- CG31100: is active in, IC PMID:37932430
- CG31195: located in, HDA PMID:19317464; IEA
- CG3168: is active in, IDA PMID:40744629
- CG32447 (uncharacterized protein): located in, ISS PMID:10908591
- CG32579: is active in, IDA PMID:34107250; IBA | located in, IEA
- CG32683: located in, HDA PMID:25294944
- CG32812: is active in, IBA | located in, IEA; ISS PMID:18200528
- CG33096: is active in, IBA | located in, HDA PMID:19317464; IEA
- CG33543: is active in, NAS PMID:39705210
- CG3638: is active in, IBA | located in, HDA PMID:19317464; ISS; IEA
- CG3829: is active in, IDA PMID:38713014 | located in, IEA
- CG42258: located in, IDA PMID:18199432; HDA PMID:19317464; IDA PMID:19317464
- CG42638: is active in, IBA | located in, IDA PMID:24375408; IEA
- CG42748: is active in, IBA | located in, HDA PMID:25294944
- CG43693: is active in, IDA PMID:39965028 | located in, ISS
- CG4476: is active in, IBA | located in, IDA PMID:17443808
- CG4991: is active in, IDA PMID:42067646
- CG5080: located in, HDA PMID:19317464
- CG6126: is active in, IBA | located in, TAS PMID:39847335
- CG6724: located in, HDA PMID:25294944
- CG7497 (uncharacterized protein): is active in, IDA PMID:40344083; IBA | located in, IEA
- CG7627 (uncharacterized protein): is active in, IBA | located in, HDA PMID:19317464
- CG8888: located in, HDA PMID:19317464
- CG9338 (uncharacterized protein): is active in, IBA | located in, EXP PMID:28961967; IEA
- Chc: located in, IDA PMID:19577664
- cher: located in, IDA PMID:10556087; IDA PMID:12885568; IEA
- chico (chico): is active in, IBA | located in, HDA PMID:26896675
- chp: is active in, IBA | located in, IDA PMID:2189727; IDA PMID:22575127; IEA
- Cip4: is active in, IBA | located in, IDA PMID:23424199; IEA
- Cirl: is active in, IDA PMID:36890234; IBA | located in, IEA
- Clc: is active in, IBA | located in, IDA PMID:25661871
- ClC-a: is active in, IBA | located in, IDA PMID:25228763; IEA
- cold: located in, EXP PMID:21423573; EXP PMID:21613501; IEA
- comm: located in, IDA PMID:12165468; IDA PMID:17074801; IDA PMID:8785048; IEA
- Con: located in, TAS PMID:10218152; IEA
- Cont: is active in, IBA | located in, EXP PMID:15459097; HDA PMID:19317464; IEA
- conu (conundrum): located in, EXP PMID:23468526; IEA
- cora: is active in, IBA | located in, IDA PMID:19000835
- Cortactin: is active in, IBA | located in, IDA PMID:25661871; IEA
- Crag (Calmodulin-binding protein related to a Rab3 GDP/GTP exchange protein): located in, IDA PMID:24828534
- crb (crumbs): located in, IDA PMID:11076972; HDA PMID:26896675; IDA PMID:28515229
- CrzR: is active in, IC PMID:12177421; IBA | located in, IDA PMID:14555656; IEA
- Csp: located in, ISS PMID:2129171
- cta: located in, IDA PMID:24006487
- Ctr1A: is active in, IBA | located in, IDA PMID:17573340
- Ctr1C: is active in, IBA | located in, IDA PMID:20351114
- dally: located in, EXP PMID:35609633; TAS; IEA
- dao: located in, IDA PMID:20212103; IEA
- DAT: is active in, IBA | located in, IDA PMID:24037379; IDA PMID:25970245; IEA; ISM PMID:11125028
- dco: colocalizes with, IDA PMID:16824921
- Delta: is active in, IBA | located in, IDA PMID:12747835; IDA PMID:16459304; IDA PMID:16643882; IDA PMID:17065551; 3 more
- Dg: located in, HDA PMID:19317464; NAS PMID:19899002; IDA PMID:24231130; IEA
- Dh31-R: is active in, IBA | located in, IDA PMID:15781884; IEA
- Dh44-R1: is active in, IBA | located in, IDA PMID:19749107; IEA
- Dh44-R2: is active in, IBA | located in, IDA PMID:19749107; IEA
- DIP-alpha: located in, IEA; ISM PMID:23827685
- DIP-beta: located in, IEA; ISM PMID:23827685
- DIP-delta: located in, IEA; ISM PMID:23827685
- DIP-epsilon: located in, IEA; ISM PMID:23827685
- DIP-eta: located in, IEA; ISM PMID:23827685
- DIP-gamma: located in, IEA; ISM PMID:23827685
- DIP-iota: located in, IEA; ISM PMID:23827685
- DIP-kappa: located in, IEA; ISM PMID:23827685
- DIP-lambda: located in, IEA; ISM PMID:23827685
- DIP-theta: located in, IEA; ISM PMID:23827685
- DIP-zeta: located in, IEA; ISM PMID:23827685
- DIP2: located in, IDA PMID:27908785; IDA PMID:28396149; IEA
- dlg1: located in, EXP PMID:10884224; IMP PMID:14562058; EXP PMID:1651169; HDA PMID:25294944; 2 more
- Dlg5: located in, HDA PMID:26896675
- dlp: located in, HDA PMID:19317464; TAS; IEA
- dmGlut: is active in, IBA | located in, IDA PMID:21728998; IEA
- Dmtn: located in, HDA PMID:26896675
- Dop1R1: is active in, IBA | located in, IEA; ISM PMID:7953290
- Dop1R2: is active in, IBA | located in, IEA; ISM PMID:8656286; ISS PMID:8663989
- Dop2R: is active in, IBA | located in, EXP PMID:12391323; IEA
- DopEcR: is active in, IBA | located in, IDA PMID:15987944; IEA
- dos: located in, IDA PMID:8681385
- Dpp10: is active in, IDA PMID:27198182; IBA | located in, IDA PMID:27198182
- DppIII: located in, EXP PMID:12846841; IEA
- dpr1: located in, IDA PMID:11978823; ISM PMID:23827685
- dpr11: located in, ISM PMID:23827685
- dpr13: located in, ISM PMID:23827685
- dpr14: located in, ISM PMID:23827685
- dpr17: located in, ISM PMID:23827685
- dpr18: located in, ISM PMID:23827685
- dpr19: located in, ISM PMID:23827685
- dpr2 (defective proboscis extension response 2): located in, ISM PMID:23827685
- dpr20: located in, ISM PMID:23827685
- dpr3: located in, ISM PMID:23827685
- dpr5: located in, ISM PMID:23827685
- dpr7: located in, ISM PMID:23827685
- dpr8: located in, ISM PMID:23827685
- dpr9: located in, ISM PMID:23827685
- Drice: located in, IDA PMID:21035895
- drk (downstream of receptor kinase): is active in, IBA | located in, IDA PMID:8462098
- drl: is active in, IBA | located in, IDA PMID:23979591; IEA
- Dronc: located in, IDA PMID:21035895
- drpr: is active in, IBA | located in, IDA PMID:12765609; EXP PMID:18455990; IDA PMID:22992958; IEA
- ds: is active in, IBA | located in, IDA PMID:15240556; EXP PMID:26073018; TAS; IEA
- Dscam1 (Down syndrome cell adhesion molecule 1): located in, IEA; ISS PMID:10892653; ISM PMID:17554308
- Dscam2 (Down syndrome cell adhesion molecule 2): is active in, IBA | located in, ISM PMID:17554308
- Dscam3: is active in, IBA | located in, ISM PMID:17554308
- Dscam4: is active in, IBA | located in, ISM PMID:17554308
- dsd: is active in, ISM PMID:34235405
- dsh: located in, IDA PMID:11970894; IDA PMID:16824921; IEA
- dUTPase: located in, HDA PMID:19317464
- Dyb: is active in, IBA | located in, NAS PMID:19899002
- Dys: is active in, IBA | located in, NAS PMID:19899002
- Eaat2: is active in, IBA | located in, ISS PMID:9989583
- eag: is active in, IBA | located in, IDA PMID:21059657
- Eato (Engulfment ABC Transporter in the ovary): located in, HDA PMID:19317464
- ed: is active in, IBA | located in, IDA PMID:11171342; IDA PMID:12668620; HDA PMID:19317464
- Efa6: located in, EXP PMID:31718774; IEA
- Egfr: is active in, IBA | located in, IDA PMID:10089881; IDA PMID:16054027; HDA PMID:19317464
- egr: is active in, IDA PMID:12065414; IDA PMID:19289090; IDA PMID:24162658 | located in, IDA PMID:25754009; IEA
- Ehbp1: is active in, IBA | located in, IDA PMID:23788431
- Eip63E: located in, HDA PMID:25294944
- Eip63F-1 (Ecdysone-induced protein 63F 1): located in, IDA PMID:10978288
- elm: is active in, IBA | located in, HDA PMID:19317464; IEA
- Eno: located in, HDA PMID:24292889
- Ent2: is active in, IBA | located in, IC; IDA PMID:20371825
- Eph: is active in, IBA | located in, IEA; ISS PMID:10356296
- Ephrin: is active in, IBA | located in, IDA PMID:12183373
- ETHR: is active in, IBA | located in, IC PMID:12586820
- ex: is active in, IBA | located in, TAS
- Fas1: located in, HDA PMID:19317464; IDA PMID:2394715; IEA
- Fas2: is active in, NAS PMID:39705210; IBA | located in, IDA (part of follicular epithelial cell; part of egg chamber) PMID:18394891; IDA PMID:1913818; HDA PMID:19317464; IEA
- Fas3 (Fasciclin 3): is active in, IBA | located in, IDA (part of follicular epithelial cell; part of egg chamber) PMID:18394891; HDA PMID:19317464; HDA PMID:24292889
- fax: located in, HDA PMID:24292889
- fbl (fumble): located in, IDA PMID:11238410
- fdl: is active in, IBA | located in, IDA PMID:16339150; IDA PMID:16733265
- Fic: located in, IDA PMID:22544313
- fipi: is active in, NAS PMID:39705210
- fj: located in, IDA PMID:7555705
- Fkbp12: located in, HDA PMID:19317464
- Flo2: is active in, IBA | located in, HDA PMID:19317464
- FMRFaR: is active in, IBA | located in, IDA PMID:12218185; IDA PMID:14555656; IEA
- foi: is active in, IBA | located in, IDA PMID:12702650; IDA PMID:15464587; IEA
- for: located in, IDA PMID:15218025
- fra: is active in, IBA | located in, HDA PMID:19317464; TAS
- ft: is active in, IBA | located in, EXP PMID:11893338; IDA PMID:15240556; TAS; IEA
- Fur1: located in, IDA PMID:1545235; IEA; ISS PMID:1545235; ISS PMID:8491178
- Fur2 (Furin 2): located in, ISS PMID:1512259
- fusl: located in, IDA PMID:18385325
- fwe: located in, IDA PMID:20627080; EXP PMID:25754635; EXP PMID:35301437; IEA
- fz: is active in, IBA | located in, IDA PMID:16163385; IDA PMID:8199049; TAS; IEA
- fz2: is active in, IBA | located in, IDA PMID:15514021; IDA PMID:16530179; IDA PMID:8717036; TAS; 1 more
- GABA-B-R1 (metabotropic GABA-B receptor subtype 1): located in, IDA PMID:11168554; IEA
- GABA-B-R2: located in, IDA PMID:11168554
- Galphai: located in, HDA PMID:19317464; IEA
- Galphao: located in, HDA PMID:19317464
- Galphaq: located in, HDA PMID:19317464
- Galphas: located in, IDA PMID:1782864; IDA PMID:2108229; IEA
- Gat: is active in, IBA | located in, IDA PMID:25033182
- Gbeta13F: located in, IDA PMID:18824569
- GILT1: located in, HDA PMID:19317464; IDA PMID:19317464
- gish: colocalizes with, IDA PMID:22391037 | is active in, IBA | located in, IDA PMID:16636144; IDA PMID:16987508; IDA PMID:19269340; HDA PMID:25294944; 1 more
- glec: located in, IDA PMID:8631270
- Gli: located in, IDA PMID:7539719
- glob1: located in, IDA PMID:27503269
- GluRIIA: is active in, IBA | located in, IDA PMID:1681587
- GluRIIB: is active in, IBA | located in, IEA; ISS PMID:9427247
- GNBP1: located in, IDA PMID:10827089; IEA
- goe: is active in, IBA | located in, IDA PMID:25420147; IEA
- gogo: located in, IDA PMID:18341990
- Gp150: located in, IDA PMID:7961789
- Gprk2: located in, HDA PMID:25294944; IDA PMID:9217001
- Gr43a: is active in, IDA PMID:21709218 | located in, IEA
- Grasp65: located in, IDA PMID:18267086
- Grd: is active in, IBA | located in, IEA; ISS PMID:8189252
- grim: located in, IDA PMID:21035895
- grk: located in, IDA PMID:16396907; IEA
- grnd: is active in, IDA PMID:25874673
- Gyc32E: is active in, NAS PMID:8104831; ISS; IBA
- Gyc76C: is active in, IBA | located in, IDA PMID:21893139; EXP PMID:24284209; IEA
- Hakai: located in, IDA PMID:19682089; IEA
- Hexo1: is active in, IBA | located in, IDA PMID:16733265
- Hexo2 (Hexosaminidase 2): is active in, IBA | located in, IDA PMID:16733265
- hh: located in, EXP PMID:12586063; IDA PMID:17484784; IEA
- hid: located in, IDA PMID:21035895
- HisT: located in, IDA PMID:36288320; IEA
- hiw: is active in, IBA | located in, IDA PMID:10839352
- Hmu: located in, EXP PMID:8662683; IEA
- hob: located in, EXP PMID:34415038; IEA
- hoka: located in, ISM PMID:33589496
- hrm: is active in, IBA | located in, IDA PMID:30318245
- Hsp83: is active in, IBA | located in, HDA PMID:19317464
- htl: is active in, IDA PMID:36898998; IBA | located in, IEA
- hts: is active in, IBA | located in, IDA PMID:17215303; HDA PMID:19317464; HDA PMID:24292889; HDA PMID:25294944; 3 more
- hzg: located in, HDA PMID:19317464; HDA PMID:25294944; IMP PMID:31491385; IEA
- iav: is active in, IDA PMID:34848538; IBA | located in, IEA
- Ide: located in, IDA PMID:24430872
- if (inflated): located in, IDA PMID:16569666; IDA PMID:7972082
- ifc: located in, ISS PMID:9003299
- ihog (interference hedgehog): is active in, IBA | located in, IDA PMID:31209108; TAS
- ImpE3: located in, ISS PMID:2458289
- in: located in, EXP PMID:10570461; TAS; IEA; ISS PMID:8631273
- Indy: is active in, IBA | located in, IDA PMID:12391301
- Indy-2: is active in, IBA | located in, ISS PMID:11118146
- ine (inebriated): is active in, IBA | located in, ISS PMID:8917579
- InR: is active in, IBA | located in, IDA PMID:7628438; TAS
- Inx3 (Innexin 3): is active in, IBA | located in, IDA PMID:16436513; IEA
- Ir75a: located in, IDA PMID:21220098; IEA
- Ir84a (Ionotropic receptor 84a): located in, IDA PMID:21220098; IEA
- Ir8a (Ionotropic receptor 8a): is active in, IBA | located in, IDA PMID:21220098; IEA
- Jabba (jabba): located in, HDA PMID:19317464
- kcc: located in, HDA PMID:19317464; IEA
- kek1 (kekkon 1): located in, IDA PMID:12900463; ISM PMID:15020419; ISM PMID:8812109
- kek2: located in, ISM PMID:15020419; ISM PMID:8812109
- kek3: located in, ISM PMID:15020419
- kek4: located in, ISM PMID:15020419
- kek5: located in, IDA PMID:19013143; ISM PMID:15020419
- kek6: located in, ISM PMID:15020419
- kirre: is active in, IBA | located in, IDA PMID:15955848; IDA PMID:18971929
- kst: is active in, IBA | located in, HDA PMID:25294944
- Ktch: is active in, IDA PMID:36890234; IBA
- kug: is active in, IBA | located in, NAS PMID:10908592; IDA PMID:19906848; IEA
- kumpel: is active in, IBA; ISM PMID:34897385 | located in, IEA
- l(2)03659: is active in, IC PMID:28176814; IBA
- l(2)gl: is active in, IBA | located in, IDA PMID:10884224; IDA PMID:12222562; HDA PMID:19317464; IDA PMID:25484300
- Lac (Lachesin): located in, HDA PMID:19317464; HDA PMID:25294944; IEA
- lace: located in, IDA PMID:10490662
- Lcch3: is active in, IBA | located in, IDA PMID:7476913; IEA
- Lgr1: is active in, IBA | located in, IDA PMID:15890769; IEA
- loco: colocalizes with, IDA PMID:16213218 | located in, IDA PMID:16213218; IEA
- LpR2: is active in, IBA | located in, IDA PMID:21347279; IEA
- Lrt: is active in, IBA | located in, IDA PMID:19793885
- M6: is active in, IBA | located in, IDA PMID:21603606
- mAChR-A: is active in, IBA | located in, IDA PMID:17319687; IDA PMID:8232221; IEA
- mAChR-C: is active in, IBA | located in, IC PMID:27003873; IEA
- mas: located in, IDA PMID:7851790
- mats (mob as tumor suppressor): located in, IDA PMID:19913529; IEA
- Mayo: is active in, IDA PMID:36890234; IBA
- mbt: colocalizes with, IDA PMID:18636970 | located in, EXP PMID:12490550; IEA
- Mcr: located in, HDA PMID:19317464
- Mdr49: located in, NAS PMID:2072901; ISS
- melt: is active in, IBA | located in, IDA PMID:16054033; IEA
- Mer: is active in, IBA | located in, IDA PMID:9012516; IEA
- mew: located in, IDA PMID:7972082
- MFS14 (Major Facilitator Superfamily Transporter 14): located in, IDA PMID:17412918
- MFS3: is active in, IDA PMID:33551766; IBA | located in, IDA PMID:25294943
- mgl: is active in, IBA | located in, HDA PMID:19317464; IEA
- mGluR: is active in, IBA | located in, IDA PMID:10821630; IDA PMID:12923296; IEA
- Mical: colocalizes with, IDA PMID:17350233
- Mipp1: located in, HDA PMID:19317464; EXP PMID:26628373; IEA
- Mmp1: located in, IDA PMID:28300207
- Mmp2: located in, IDA PMID:11967260; EXP PMID:25267296; IDA PMID:28300207; IEA
- Mnr: located in, IDA PMID:34827670
- Mob2: located in, IDA PMID:19834743
- Moe: is active in, IBA | located in, NAS PMID:15183186; IDA PMID:16887114; IDA PMID:23857773; IDA PMID:8666669; 3 more
- mol: located in, IDA PMID:14670962
- moody: located in, IDA PMID:16213218; EXP PMID:16213219; IEA
- MRP: is active in, IBA | located in, IDA PMID:15373810; HDA PMID:19317464; IEA
- Mrp5: is active in, IBA | located in, IDA PMID:35655259
- MSBP: located in, IDA PMID:19162019
- MsR1: is active in, IBA | located in, IDA PMID:14555656
- MsR2: is active in, IBA | located in, IDA PMID:14555656
- mtgo: located in, HDA PMID:25294944
- mth: is active in, IBA | located in, IDA PMID:15133470; IEA
- mtt: is active in, IBA | located in, IDA PMID:14660580; IEA
- Mvl: is active in, IBA | located in, IDA PMID:18281333; ISM PMID:7621816
- Myo31DF (Myosin 31DF): is active in, IBA | located in, EXP PMID:26073018; EXP PMID:30467170; IEA
- Myo61F: is active in, IBA | located in, EXP PMID:22491943; IEA
- mys: located in, IDA PMID:16569666; IDA (part of tanycyte) PMID:19035354; HDA PMID:19317464; HDA PMID:26896675; 3 more
- N (Notch): located in, IDA PMID:25365996; IDA PMID:7954795; TAS; IEA
- NAAT1: is active in, IBA | located in, IC PMID:18718864
- NaCP60E: located in, NAS PMID:10798390; ISS; IEA
- nan: is active in, IDA PMID:34848538; IBA | located in, IEA
- Nap1: located in, HDA PMID:19317464
- Ncc69: located in, IDA PMID:19828839; IEA
- Nct: is active in, IBA | located in, HDA PMID:19317464
- Ndae1: is active in, IBA | located in, IC PMID:10827195; IDA PMID:11443044; IEA
- nebu (nebulosa): is active in, IC PMID:37932430 | located in, HDA PMID:19317464; ISS; IEA
- Nedd4 (Nedd4): located in, IDA PMID:22110599
- Nep2: is active in, IBA | located in, HDA PMID:19317464; IEA
- Nep4: is active in, IBA | located in, EXP PMID:19880729; EXP PMID:27919317; IEA
- neur: located in, IDA PMID:10970873; IDA PMID:11696324; IDA PMID:17065551; IDA PMID:18061562
- Nhe2: is active in, IDA PMID:25793441; IBA
- NijA: is active in, IDA PMID:23028562; IBA | located in, IEA
- NimC1: is active in, IBA | located in, IDA PMID:17363253
- NimC4: is active in, IBA | located in, IDA PMID:18455990
- nkd: located in, EXP PMID:10693810; IEA
- Nlg2: is active in, IBA | located in, IDA PMID:28498949
- Nmdar1: is active in, IBA | located in, EXP PMID:15823532; IEA
- nompC (no mechanoreceptor potential C): is active in, IDA PMID:34101577 | located in, IDA PMID:26359990
- NPFR: is active in, IBA | located in, IDA PMID:14555656
- Nrg: located in, IDA PMID:12668620; IDA PMID:1693086; IDA PMID:19320973; EXP PMID:20935638; 2 more
- Nrk: is active in, IBA | located in, IEA; ISS PMID:9115253
- nrm: located in, IDA PMID:8398154; ISS PMID:8398154
- Nrt: located in, HDA PMID:19317464; IDA PMID:2100266
- nrv1: located in, IDA PMID:19000835; HDA PMID:25294944; IEA
- nrv2: located in, IDA PMID:19000835; HDA PMID:19317464; IEA
- Nrx-IV: is active in, IBA | located in, IDA PMID:19000835; EXP PMID:20935638; HDA PMID:25294944; IEA
- nSyb: is active in, IBA | located in, NAS PMID:10218158; IDA PMID:10858822
- Oamb: is active in, IBA | located in, IC PMID:15816867; IEA
- Oatp58Db (Organic anion transporting polypeptide 58Db): is active in, IDA PMID:15347816 | located in, IEA
- Oatp74D: located in, IDA PMID:30293839; ISS; IEA
- Oct-TyrR: is active in, IBA | located in, IDA PMID:12535676; IDA PMID:8137817; IEA; ISS PMID:2156539; 1 more
- Octalpha2R: is active in, IBA | located in, IEA; ISS PMID:16091152
- Octbeta1R: is active in, IBA | located in, IC PMID:15816867; IDA PMID:15998303; IEA
- Octbeta2R: is active in, IBA | located in, IDA PMID:15998303; IEA
- Octbeta3R: is active in, IBA | located in, IDA PMID:15998303; IEA
- Or10a: is active in, IC PMID:30280229; IBA | located in, HDA PMID:16615896; IEA
- Or19a: is active in, IBA | located in, HDA PMID:16615896; IEA
- Or22a: is active in, IBA | located in, HDA PMID:16615896; IEA; ISM PMID:10089887
- Or22b: is active in, IBA | located in, IEA; ISM PMID:10089887
- Or23a: is active in, IBA | located in, HDA PMID:16615896; IEA; ISM PMID:10089887
- Or2a: is active in, IBA | located in, HDA PMID:16615896; IEA; ISM PMID:10089887
- Or33a: is active in, IBA | located in, IEA; ISM PMID:10089887
- Or33b: is active in, IBA | located in, HDA PMID:16615896; IEA; ISM PMID:10089887
- Or33c: is active in, IBA | located in, IEA; ISM PMID:10089887
- Or35a: is active in, IBA | located in, HDA PMID:16615896; IEA
- Or43a: is active in, IBA | located in, HDA PMID:16615896; IEA; ISM PMID:10089887
- Or43b: is active in, IBA | located in, HDA PMID:16615896; IEA
- Or46a: is active in, IBA | located in, IEA; ISM PMID:10089887
- Or47a: is active in, IBA | located in, HDA PMID:16615896; IEA; ISM PMID:10089887
- Or49b: is active in, IBA | located in, HDA PMID:16615896; IEA
- Or59a: is active in, IBA | located in, IEA; ISM PMID:10089887
- Or59b: is active in, IBA | located in, HDA PMID:16615896; IEA
- Or67a: is active in, IBA | located in, HDA PMID:16615896; IEA
- Or67c: is active in, IBA | located in, HDA PMID:16615896; IEA
- Or7a: is active in, IC PMID:30280229; IBA | located in, HDA PMID:16615896; IEA
- Or82a: is active in, IBA | located in, HDA PMID:16615896; IEA
- Or85a: is active in, IBA | located in, HDA PMID:16615896; IEA
- Or85b: is active in, IDA PMID:20147286; IBA | located in, HDA PMID:16615896; IEA
- Or85e: located in, IEA; ISM PMID:10089887
- Or85f: is active in, IBA | located in, HDA PMID:16615896; IEA
- Or94b: is active in, IC PMID:30280229; IBA | located in, IEA
- Or98a: is active in, IC PMID:30280229; IBA | located in, HDA PMID:16615896; IEA

GO term: plasma membrane
The membrane surrounding a cell that separates the cell from its external environment. It consists of a phospholipid bilayer and associated proteins.
Identifier: GO:0005886
Synonyms: cell membrane; cellular membrane; cytoplasmic membrane; plasmalemma
Parent terms: is a membrane; part of cell periphery
Child terms with annotated genes: phagocytic cup (1); external side of plasma membrane (38); cytoplasmic side of plasma membrane (60); lateral plasma membrane (28); extrinsic component of plasma membrane (44); leading edge membrane (103); growth cone membrane (3); sarcolemma (12); cell body membrane (6); sperm plasma membrane (2); plasma membrane region (461); plasma membrane protein complex (165)
